PD217958
Homo sapiens, Probes & Drugs

Targets (4):
- DRD2 (dopamine receptor D2): cellular pActivity 6.81
- DRD4 (dopamine receptor D4): cellular pActivity 8.49
- DRD1 (dopamine receptor D1): biochemical pActivity 5.0
- DRD3 (dopamine receptor D3): cellular pActivity 7.03
